Organism: Mus musculus
Source: miEAA, GO Annotations indirect mature

microRNAs (1):
- mmu-miR-362-5p

microRNA set: oxaloacetate transport (GO:0015729)
